Gene set: specific developmental disorder
Species: Homo sapiens
Database: Harmonizome dataset DISEASES Experimental Gene-Disease Association Evidence Scores
Description: A developmental disorder of mental health that categorizes specific learning disabilities and developmental disorders affecting coordination. (Human Disease Ontology, DOID_0060038)
Set type: disease
Association: gene-disease associations by integrating evidence from experimental studies
Measurement: genetic association by data aggregation from genome-wide association and other genetic association studies

Genes (205):
C1QTNF7, NUCLEOLIN, RBM26, MOBP, GPC6, KIF16B, FAT3, PCSK6, COL27A1, ELSPBP1, CABP5, PAX5, CTSO, BZW1, AK8, PISD, PRR14L, RXRA, LUZP2, COL1A2, AKR1C4, CNTN4, ASTN2, ITGAE, RDH14,
ITGA11, MAP3K7, ZNF365, TSHZ1, CSMD2, DEPDC5, EMP2, MIR99AHG, ATP8A2, ATP2C2, PTHLH, PIWIL4, GRM5, FLNB, PDE10A, RNF144B, SEM1, TSPAN7, FERMT3, MAN2A2, CEP112, CHODL, KAT14, SAYSD1, PERP,
FLG2, MTMR3, BMPR1B, SLC46A3, MTA3, CWC15, TUSC3, DNM1, SLCO4C1, ZNF804B, ZNF385D, RDH10, LPL, GRID1, KIF6, TLL2, ARHGAP22, DAB1, PRM1, IMMP2L, MAP1B, SELPLG, PDE8A, TFEB, TENT4A,
ZNF423, CHCHD2P9, LRMDA, CATSPER3, SLCO3A1, CHMP7, NCKAP5, CCNL1, RUFY1, TAFA3, ROBO2, TMX3, ADH1B, MCTP1, HAS3, LRRC7, UGT1A3, EIF6, CAMK1D, ATOH7, MMP24, IFI44, PAWR, TMEM106B, CNOT10,
MEIS2, IL16, UNC5B, COG2, MACROD2, CFAP43, NAV2, TRPT1, GRIK1, KLHL8, STIP1, TYRP1, DMRT2, ASB3, KCNJ3, CLYBL, ARSB, RPS26P6, DEPDC1, NT5DC3, SUPT3H, CREB5, SAMTOR, ISX, SH2D3C,
LINC02869, LINC00587, SMIM21, LINC02907, LINC00595, AKAP6, MAGI3, SHC4, MFHAS1, THSD7A, TOX2, COL23A1, SLC6A1, POLR3B, SLC9A9, PCDH7, PHEX, ERCC4, FOXP1, NTNG1, RIT1, WWOX, GRIK4, TRIQK, PIH2,
GLRX3, PPM1K, SLC7A2, ZNF805, SEM1P1, CCDC69, SGPP2, MYRFL, BCL11A, PKD1L3, NOAZFP, PRMT6, SULF2, CDH13, SYT4, GATAD2B, WT1-AS, ELOVL6, GADL1, FHIT, FSTL4, CDC42EP3, REEP5, NOS1, SEMA3A,
TRA2B, MSRA, TSHZ2, HDGFL1, NALF1, ENTREP2, CRYGC, NBAS, ZNF544, CC2D2A, SEMA6D, ADAMTS2, EREG, MYT1L, CDH9, ETV3, DPP10, QSOX1, VGLL4, LPCAT3, RGL1, NAPRT, PITRM1, ZMAT4, LRP2,
CNR1, OLIG2, ALDH4A1, PICALM, ZBTB16
